Organism: Mus musculus
Source: miRecords validated targets

Validated targets (1):
- Rtl1 (retrotransposon Gaglike 1): PMID 15854907

microRNA: mmu-miR-434-3p
